Organism: Homo sapiens
Source: miEAA, GO Annotations indirect mature

microRNAs (25):
hsa-miR-1285-3p, hsa-miR-196a-3p, hsa-miR-3187-5p, hsa-miR-340-3p, hsa-miR-4684-5p, hsa-miR-4793-3p, hsa-miR-4797-5p, hsa-miR-508-5p, hsa-miR-5186, hsa-miR-5189-5p, hsa-miR-548c-3p, hsa-miR-5586-3p, hsa-miR-612, hsa-miR-616-3p, hsa-miR-6512-3p, hsa-miR-661, hsa-miR-6720-5p, hsa-miR-6771-3p, hsa-miR-6827-3p, hsa-miR-6849-3p, hsa-miR-6860, hsa-miR-759, hsa-miR-766-3p, hsa-miR-7703, hsa-miR-939-3p

microRNA set: aryldialkylphosphatase activity (GO:0004063)
